Organism: Macaca mulatta
Source: Gene Ontology annotations
Aspect: biological process
Evidence codes: IBA biological aspect of ancestor; IEA electronic annotation

Genes annotated directly (2):
- BAIAP2L1 (BAR/IMD domain containing adaptor protein 2 like 1): involved in, IEA; IBA
- VASP (vasodilator stimulated phosphoprotein): involved in, IEA; IBA

Genes annotated directly: involved in, IEA (23):
- NCK2 (NCK adaptor protein 2)
- CRACD (capping protein inhibiting regulator of actin dynamics)
- CARMIL1 (capping protein regulator and myosin 1 linker 1)
- LMOD2 (leiomodin 2)
- LMOD1 (leiomodin 1)
- SNX9 (sorting nexin 9)
- NCKAP1L (NCK associated protein 1 like)
- CCL21 (C-C motif chemokine ligand 21)
- ARF6 (ADP ribosylation factor 6)
- PFN1 (profilin 1)
- NCK1 (NCK adaptor protein 1)
- PYCARD (PYD and CARD domain containing)
- CSF3 (colony stimulating factor 3)
- FCHSD1 (FCH and double SH3 domains 1)
- CTTN (cortactin)
- BAG4 (BAG cochaperone 4)
- PRKCE (protein kinase C epsilon)
- CCL26 (C-C motif chemokine ligand 26)
- CCL11 (C-C motif chemokine ligand 11)
- FCHSD2 (FCH and double SH3 domains 2)
- PTK2B (protein tyrosine kinase 2 beta)
- NCKAP1 (NCK associated protein 1)
- FER (FER tyrosine kinase)

Genes annotated directly: involved in, IBA (7):
BAIAP2, BAIAP2L2, C7H15orf62, CDC42EP1, CDC42EP3, CDC42EP4, EVL

Further genes annotated to more specific terms (1):
CARMIL2

GO term: positive regulation of actin filament polymerization
Any process that activates or increases the frequency, rate or extent of actin polymerization.
Identifier: GO:0030838
Synonyms: positive regulation of actin polymerization; up regulation of actin filament polymerization; up-regulation of actin filament polymerization; upregulation of actin filament polymerization
Parent terms: is a regulation of actin filament polymerization; is a positive regulation of protein polymerization; is a positive regulation of cytoskeleton organization; is a positive regulation of supramolecular fiber organization
Regulates: positively regulates actin filament polymerization
Child terms with annotated genes: negative regulation of barbed-end actin filament capping (3)
